# SPEN (spen family transcriptional repressor)

Organism: Homo sapiens
Source: ChEA3 tissue library, other lower GI
Content: genes co-expressed with the factor in samples of this tissue

Co-expressed genes (300):
EP300, HUWE1, DYNC1H1, UBR4, HERC2, NSD1, KDM3B, HECTD4, TRRAP, TCF20, CHD8, KMT2A, SIN3A, ARID1A, CNOT1, MTOR, INO80, NUP98, PRPF8, KIF1B, ZNF609, BLTP2, SETD5, ARID1B, SPTAN1,
ADAR, HTT, ANKRD17, PRR14L, AHNAK, NCOR1, SETD2, HERC1, EPG5, ACACA, ERC1, SIK3, MTMR3, CREBBP, MACF1, VPS13D, SZT2, COPA, KMT2C, ECPAS, ZNF592, ASH1L, SBF2, MDN1, SCAF8,
IGF2R, TRAPPC10, KAT6A, ANKFY1, STARD9, RNF213, YEATS2, USP24, WDFY3, NSD2, IGF1R, YLPM1, CLASP1, SNRNP200, GIT2, TRIP12, ZFYVE26, CTNNA1, SGPL1, MED13L, SPG11, NCOA1, UBE3C, DOCK1, ADGRA3,
TSC1, RREB1, DSP, UBE4B, PRKDC, UNC13B, NFX1, MYCBP2, CHD2, TRIO, KANK1, CRKL, ARHGAP35, KDM2A, AREL1, ASXL1, GON4L, NF1, UBR5, NEGR1, BIRC6, ZBTB40, KIDINS220, EP400, TTC28,
KANSL1, SEC31A, PDE4DIP, LRBA, MACROH2A1, KDM5B, GTF2I, LARP4B, SF3B3, ADNP, CDC42BPA, TMEM131, SYNRG, USP34, MAPK1, OR13E1P, IPO9, LARP1, SON, HDLBP, BCOR, DNAJC13, BPTF, MYORG, RAF1,
FAM186B, RAPGEF2, SMG1, UTRN, PRDX2P3, CLTC, EYA3, EIF4G3, CTNND1, SSH1, DIDO1, FOCAD, HIVEP2, PTPRK, MAP3K4, KMT2D, CELF1, OBSCN, ZNF445, DCAF1, TNPO3, ZNF318, PARP4, DIP2B, FLNB,
CDK13, AGO1, ANAPC1, EML1, ATP9A, KIF13A, MCM3AP, ARHGEF12, NR2C2, FAM168A, TET3, ICE1, DHX8, MYH10, KIF3B, KIF13B, PEAK1, SYNE1, KDM1A, CHD4, COPB2, ZNF460, AFDN, MRTFB, PRRC2B,
USP32, CAMSAP1, VPS13B, ZNF407, PTK2, HSPA8, PCNX1, NOTCH2, SMG1P3, FNDC3B, TP53BP2, RABGAP1, SETX, RBMS2, PRDM4, NEO1, DST, EPB41, DDI2, GCN1, AL109923.1, SIPA1L1, WDR7, KMT2E, TAF1,
TCAF1P1, CDS2, AMER1, MGA, GLG1, UBN1, TP53BP1, SMG7, LAMC1, TNS3, SMCR8, RAB11FIP1P1, AP2B1, CTD-2046J7.1, MICAL3, TJP1, XPO7, DOCK9, ARFGEF2, BLTP1, TASOR2, RP11-438J1.1, FGFR2, NBAS, CTDSP2,
PPP4R1, RPL7P14, ALS2, ARHGEF11, MBD5, PSEN1, SECISBP2, ZBTB38, PARD3B, TRANK1, EXOC4, YRDCP2, KIAA1671, POLR1A, ATG2B, TRIM44, ATP2A2, DOCK7, NUTM2G, DNAH1, DDB1, TAS2R3, GAPDHP39, WNK1, ERLIN2,
ERCC6, PTPRM, UGGT1, SMG1P1, EXOC2, RP11-486G15.1, MARK2P8, ZXDC, BLOC1S5-TXNDC5, ARID2, RBM33, PHF12, PI4KA, ARFGEF1, NCOA2, HIVEP1, SIK2, NUP205, NIPBL, RP11-420A21.1, SP1, TANC2, RP11-214J9.1, CASK, SMARCA2,
HYDIN2, TUBB8P1, LIG3, NOMO3, MAPK14, CKAP5, PNPLA5, HIPK1, OSBP, GAPDHP51, NBR1, PSME4, AP000769.1, FRY, DNHD1, RALGAPA1, ALMS1, PSMD10P1, RP11-390P2.2, EEF2K, ZNF462, KIAA1217, RGPD5, U51561.1, JAK1
